STAT1 (signal transducer and activator of transcription 1)
Homo sapiens, ChEA3 tissue library, colon

Content: genes co-expressed with the factor in samples of this tissue

Co-expressed genes (300):
GBP1, PARP9, SAMD9L, TAP1, EPSTI1, PARP14, GBP2, DTX3L, TAP2, STAT3, CXCL9, BTN3A3, IRF1, APOL1, IFI16, IDO1, NUB1, APOL2, STAT2, WARS1, BTN3A1, OAS2, CXCL1, SAMD9, NLRC5,
NOS2, IFIT5, UBD, HLA-DRB1, GBP5, PIK3AP1, IFI30, HAPLN3, TRAFD1, GBP4, PIM2, CALHM6, TYMP, CYBB, RIGI, LAP3, UBE2L6, OR2I1, SAMHD1, VCAM1, CD274, OAS3, SEL1L, ERLEC1, MXRA5,
ADAR, XBP1, MMP12, CHI3L1, RNF213, LUM, APOL3, PLEKHO2, TOMM20P2, CASP4, RAB31, IGHJ5, CXCL11, CTSB, CHST2, IGLV2-14, IFNAR2, SOCS1, CMPK2, IGKJ2, MAPKAPK2, IGHJ4, C2, HIF1A, ASPHD2,
GLCCI1, ATP6V1B2, UBE2J1, SLFN11, ITGA4, IGKV1D-39, XXBAC-BCX360G3.2, XXBAC-BPG554J19.2, LILRB1, IGKJ4, LYN, IGKJ1, PLAAT4, XXBAC-BPG541D20.6, SP110, CCDC71L, IL7R, ETS1, CSGALNACT2, CFB, CYLD, RNF19B, ARFGAP3, ACTR3, SERPINB1,
SBNO2, CSF2RB, CTSH, TNFAIP2, WIPF1, IGKJ5, IGLV1-51, CD53, SRGN, CDH11, APOL6, IGKV2-28, IFITM1, RP11-686D22.10, NAMPT, PSME2, CXCR2P1, PLXNC1, SLC15A3, C1S, RAB8B, SLC6A14, IRF9, IGKV1-5, IFNAR1,
LCP2, IGHJ3, ZNFX1, EDEM1, PSAP, DAPP1, TRIM22, ACSL4, MLKL, JAK3, CCR1, FYB1, SLAMF1, RESF1, IGLC1, CXCL3, TMEM165, IL1R1, HELZ2, LAX1, HLA-DRA, CARD17P, EVI2B, IGKJ3, PTPRC,
PSMB9, TIMP1, IGHV4-59, PLEK, SLA, ST6GAL1, EHD3, TNFRSF1B, CASP1, IFIT3, CAP1, GCH1, SUSD6, MMP10, BTK, MTMR6, LCP1, RNF149, IGKV3-15, GM2A, AIM2, JAK1, IKZF1, CMKLR1, VOPP1,
SEMA4D, IL2RB, SERP1, SHFL, ITM2B, CREB3L2, PTGES3P1, IFI44, IGHJ3P, STAT5A, IGHV2-5, IRF2, BASP1, IL2RA, RFX5, CPNE5, IGLJ3, ARHGEF3, IRF4, GPR68, IGKC, MGAT1, IGLV2-23, AC234582.1, HLA-E,
IGHJ2, FGL2, STOM, DUOX2, DOCK8, KCND3, C6orf62, ARHGEF6, ELMO2, SPATA20P1, IGLC2, CH17-60O17.5, TRIB2, TNFAIP6, CD2, SNX10, TBXAS1, MMP3, ST8SIA4, DNAJC1, DOCK2, EVI2A, RASSF5, LAPTM5, TINF2,
IGHG2, HLA-B, IFIT2, FCHSD2, SARAF, IGHV4-4, ENPP2, PICALM, TBC1D2B, FURIN, TENT5C, FCGR3A, HLA-A, TRAM1, ENTPD1, IGHG1, IGHJ1, ABCD2, HCLS1, ASS1, TAGAP, IL18RAP, TLR8, MAP3K5, SLC71A2,
MAN2B1, CLEC4A, PTAFR, STING1, ADA2, THEMIS2, GIT2, LIPA, RASSF2, ELL2, DUOXA2, IGHM, SERINC3, DHX58, SP140, TP53INP1, SLAMF6, POU2F2, LILRB4, CDC50A, ADGRL2, NCOA3, RFTN1, HLA-DMB, CASP10,
IGLC3, FCGR1A, IGLJ2, TNIP3, IGKV2-30, PLA2G7, CTSS, IGLV2-18, INPP4A, LY96, GIMAP4, IGHGP, PMEPA1, AC245015.1, RMC1, HIVEP2, ZBP1, CCR2, PLEKHS1, IGHV3-33, TRIM21, RIPK1, HCK, IRAK3, ARPC1B
